Organism: Mus musculus
Source: Mouse Genome Informatics, Mammalian Phenotype annotations of single-gene genotypes

Genes whose perturbation gives this phenotype (7):
- Msh6 (mutS homolog 6): Msh6<tm1Htr>/Msh6<tm1Htr> PMID:10545954
- Fbxo4 (F-box protein 4): Fbxo4<tm1.1Jadi>/Fbxo4<+> PMID:21911473; Fbxo4<tm1.1Jadi>/Fbxo4<tm1.1Jadi> PMID:21911473
- Fshr (follicle stimulating hormone receptor): Fshr<tm1Saco>/Fshr<+> PMID:12193578
- Mlh1 (mutL homolog 1): Mlh1<tm1Lisk>/Mlh1<tm1Lisk> PMID:11940649
- Cdc73 (cell division cycle 73, Paf1/RNA polymerase II complex component): Cdc73<Gt(RRE190)Byg>/Cdc73<+> PMID:28288139
- Cop1 (COP1, E3 ubiquitin ligase): Cop1<Gt(XR0653)1.1Wtsi>/Cop1<Gt(XR0653)1.1Wtsi> PMID:21403399
- Msh2 (mutS homolog 2): Msh2<tm1Htr>/Msh2<+> PMID:9443401; Msh2<tm1Htr>/Msh2<tm1Htr> PMID:9443401

Further genes annotated to more specific terms (6):
- Cables1 (CDK5 and Abl enzyme substrate 1)
- Htatip2 (HIV-1 Tat interactive protein 2)
- Pten (phosphatase and tensin homolog)
- Rint1 (RAD50 interactor 1)
- Stk11 (serine/threonine kinase 11)
- Tsc1 (TSC complex subunit 1)

Phenotype: increased uterus tumor incidence
greater than the expected number of abnormal rapidly proliferating cells in the uterus, usually in the form of a distinct mass, occurring in a specific population in a given time period
Identifier: MP:0009222
Synonyms: increased uterus tumour incidence
Parent terms: is a abnormal uterus morphology; is a increased reproductive system tumor incidence
Child terms with annotated genes: increased uterus leiomyoma incidence (3); increased endometrial carcinoma incidence (3); increased uterus carcinoma incidence (1)
